Downstream TCR signaling
Homo sapiens, Harmonizome dataset Reactome Pathways 2024

Link: https://reactome.org/PathwayBrowser/#/R-HSA-202424
Set type: pathway
Association: protein-pathway associations from curated pathways
Measurement: association by literature curation

Genes (85):
- ADRM1 (ADRM1 26S proteasome ubiquitin receptor)
- BCL10 (BCL10 immune signaling adaptor)
- BTRC (beta-transducin repeat containing E3 ubiquitin protein ligase)
- CARD11 (caspase recruitment domain family member 11)
- CD247 (CD247 molecule)
- CD3D (CD3 delta subunit of T-cell receptor complex)
- CD3E (CD3 epsilon subunit of T-cell receptor complex)
- CD3G (CD3 gamma subunit of T-cell receptor complex)
- CD4 (CD4 molecule)
- CDC34 (cell division cycle 34, ubiquitin conjugating enzyme)
- CHUK (component of inhibitor of nuclear factor kappa B kinase complex)
- CUL1 (cullin 1)
- FBXW11 (F-box and WD repeat domain containing 11)
- HLA-DPA1 (major histocompatibility complex, class II, DP alpha 1)
- HLA-DPB1 (major histocompatibility complex, class II, DP beta 1)
- HLA-DQA1 (major histocompatibility complex, class II, DQ alpha 1)
- HLA-DQA2 (major histocompatibility complex, class II, DQ alpha 2)
- HLA-DQB1 (major histocompatibility complex, class II, DQ beta 1)
- HLA-DQB2 (major histocompatibility complex, class II, DQ beta 2)
- HLA-DRA (major histocompatibility complex, class II, DR alpha)
- HLA-DRB1 (major histocompatibility complex, class II, DR beta 1)
- HLA-DRB3 (major histocompatibility complex, class II, DR beta 3)
- HLA-DRB4 (major histocompatibility complex, class II, DR beta 4)
- HLA-DRB5 (major histocompatibility complex, class II, DR beta 5)
- IKBKB (inhibitor of nuclear factor kappa B kinase subunit beta)
- IKBKG (inhibitor of nuclear factor kappa B kinase regulatory subunit gamma)
- INPP5D (inositol polyphosphate-5-phosphatase D)
- LCK (LCK proto-oncogene, Src family tyrosine kinase)
- MALT1 (MALT1 paracaspase)
- MAP3K7 (mitogen-activated protein kinase kinase kinase 7)
- NCOR2 (nuclear receptor corepressor 2)
- NFKB1 (nuclear factor kappa B subunit 1)
- NFKBIA (NFKB inhibitor alpha)
- PDPK1 (3-phosphoinositide dependent protein kinase 1)
- PIK3CA (phosphatidylinositol-4,5-bisphosphate 3-kinase catalytic subunit alpha)
- PIK3CB (phosphatidylinositol-4,5-bisphosphate 3-kinase catalytic subunit beta)
- PIK3R1 (phosphoinositide-3-kinase regulatory subunit 1)
- PIK3R2 (phosphoinositide-3-kinase regulatory subunit 2)
- PRKCQ (protein kinase C theta)
- PSMA1 (proteasome 20S subunit alpha 1)
- PSMA2 (proteasome 20S subunit alpha 2)
- PSMA3 (proteasome 20S subunit alpha 3)
- PSMA4 (proteasome 20S subunit alpha 4)
- PSMA5 (proteasome 20S subunit alpha 5)
- PSMA6 (proteasome 20S subunit alpha 6)
- PSMA7 (proteasome 20S subunit alpha 7)
- PSMB1 (proteasome 20S subunit beta 1)
- PSMB2 (proteasome 20S subunit beta 2)
- PSMB3 (proteasome 20S subunit beta 3)
- PSMB4 (proteasome 20S subunit beta 4)
- PSMB5 (proteasome 20S subunit beta 5)
- PSMB6 (proteasome 20S subunit beta 6)
- PSMB7 (proteasome 20S subunit beta 7)
- PSMC1 (proteasome 26S subunit, ATPase 1)
- PSMC2 (proteasome 26S subunit, ATPase 2)
- PSMC3 (proteasome 26S subunit, ATPase 3)
- PSMC4 (proteasome 26S subunit, ATPase 4)
- PSMC5 (proteasome 26S subunit, ATPase 5)
- PSMC6 (proteasome 26S subunit, ATPase 6)
- PSMD1 (proteasome 26S subunit, non-ATPase 1)
- PSMD11 (proteasome 26S subunit, non-ATPase 11)
- PSMD12 (proteasome 26S subunit, non-ATPase 12)
- PSMD13 (proteasome 26S subunit, non-ATPase 13)
- PSMD14 (proteasome 26S subunit, non-ATPase 14)
- PSMD2 (proteasome 26S subunit ubiquitin receptor, non-ATPase 2)
- PSMD3 (proteasome 26S subunit, non-ATPase 3)
- PSMD6 (proteasome 26S subunit, non-ATPase 6)
- PSMD7 (proteasome 26S subunit, non-ATPase 7)
- PSMD8 (proteasome 26S subunit, non-ATPase 8)
- PTEN (phosphatase and tensin homolog)
- RELA (RELA proto-oncogene, NF-kB subunit)
- RIPK2 (receptor interacting serine/threonine kinase 2)
- RPS27A (ribosomal protein S27a)
- SEM1 (SEM1 26S proteasome subunit)
- SKP1 (S-phase kinase associated protein 1)
- TAB2 (TGF-beta activated kinase 1 (MAP3K7) binding protein 2)
- TRAF6 (TNF receptor associated factor 6)
- TRAT1 (T cell receptor associated transmembrane adaptor 1)
- UBA52 (ubiquitin A-52 residue ribosomal protein fusion product 1)
- UBB (ubiquitin B)
- UBC (ubiquitin C)
- UBE2D1 (ubiquitin conjugating enzyme E2 D1)
- UBE2D2 (ubiquitin conjugating enzyme E2 D2)
- UBE2N (ubiquitin conjugating enzyme E2 N)
- UBE2V1 (ubiquitin conjugating enzyme E2 V1)
